Organism: Homo sapiens
Source: Gene Ontology annotations
Aspect: molecular function
Evidence codes: IDA direct assay; TAS traceable author statement

Genes annotated directly (2):
- CYP2A13 (cytochrome P450 family 2 subfamily A member 13): enables, TAS
- CYP2A6 (cytochrome P450 family 2 subfamily A member 6): enables, IDA PMID:16086027; IDA PMID:19029318; IDA PMID:19651758; TAS

GO term: coumarin 7-hydroxylase activity
Catalysis of the reaction: coumarin + O2 + NADPH + H+ = hydroxycoumarin + H2O + NADP+.
Identifier: GO:0008389
Parent terms: is a monooxygenase activity; is a oxidoreductase activity, acting on paired donors, with incorporation or reduction of molecular oxygen
